Pulmonary Hypertension
Homo sapiens, DisGeNET, curated associations

UMLS: C0020542
Class: Pathologic Function

Associated genes (40):
- EDN1 (endothelin 1): score 0.53; CTD; 5 papers
- NPPB (natriuretic peptide B): score 0.53; CTD; 2 papers
- SLC6A4 (solute carrier family 6 member 4): score 0.53; CTD; 1 papers
- ACVRL1 (activin A receptor like type 1): score 0.51; CTD; 1 papers
- ALOX5 (arachidonate 5-lipoxygenase): score 0.50; CTD; 1 papers
- CD40LG (CD40 ligand): score 0.50; CTD; 1 papers
- EDNRB (endothelin receptor type B): score 0.50; CTD; 1 papers
- HIF1A (hypoxia inducible factor 1 subunit alpha): score 0.50; CTD; 1 papers
- KCNA5 (potassium voltage-gated channel subfamily A member 5): score 0.50; CTD; 1 papers
- NFATC2 (nuclear factor of activated T cells 2): score 0.50; CTD; 1 papers
- NOS3 (nitric oxide synthase 3): score 0.50; CTD; 1 papers
- CCL2 (C-C motif chemokine ligand 2): score 0.50; CTD; 2 papers
- BMPR2 (bone morphogenetic protein receptor type 2): score 0.37; CTD; 9 papers
- ACE (angiotensin I converting enzyme): score 0.32; CTD; 1 papers
- TGFA (transforming growth factor alpha): score 0.31; CTD; 1 papers
- ABCA3 (ATP binding cassette subfamily A member 3): score 0.30; CTD; 1 papers
- ARG2 (arginase 2): score 0.30; CTD; 1 papers
- ATP7A (ATPase copper transporting alpha): score 0.30; CTD; 1 papers
- CA9 (carbonic anhydrase 9): score 0.30; CTD; 1 papers
- CALCA (calcitonin related polypeptide alpha): score 0.30; CTD; 1 papers
- SLC31A1 (solute carrier family 31 member 1): score 0.30; CTD; 1 papers
- FOXO1 (forkhead box O1): score 0.30; CTD; 1 papers
- GBA1 (glucosylceramidase beta 1): score 0.30; CTD; 1 papers
- GDF2 (growth differentiation factor 2): score 0.30; CTD; 1 papers
- HTR2B (5-hydroxytryptamine receptor 2B): score 0.30; CTD; 1 papers
- CXCL8 (C-X-C motif chemokine ligand 8): score 0.30; CTD; 1 papers
- KCNK3 (potassium two pore domain channel subfamily K member 3): score 0.30; CTD; 1 papers
- KCNMA1 (potassium calcium-activated channel subfamily M alpha 1): score 0.30; CTD; 1 papers
- LEPR (leptin receptor): score 0.30; CTD; 1 papers
- LOX (lysyl oxidase): score 0.30; CTD; 1 papers
- PRKG1 (protein kinase cGMP-dependent 1): score 0.30; CTD; 1 papers
- CCL1 (C-C motif chemokine ligand 1): score 0.30; CTD; 1 papers
- SOD2 (superoxide dismutase 2): score 0.30; CTD; 1 papers
- TNF (tumor necrosis factor): score 0.30; CTD; 1 papers
- TPH1 (tryptophan hydroxylase 1): score 0.30; CTD; 1 papers
- FBLN5 (fibulin 5): score 0.30; CTD; 1 papers
- BRD4 (bromodomain containing 4): score 0.30; CTD; 1 papers
- CBLN2 (cerebellin 2 precursor): score 0.30; CTD; 1 papers
- MIR204 (microRNA 204): score 0.30; CTD; 1 papers
- EIF2AK4 (eukaryotic translation initiation factor 2 alpha kinase 4): score 0.30; CTD; 1 papers
